LINC00189 (Homo sapiens): relations recorded in curated interaction databases

LINC00189 interacts with HAUS2 (BioGRID) [PMID 23443559].